Organism: Homo sapiens
Source: Harmonizome dataset GO Biological Process Annotations 2015
Set type: biological process

Genes (16):
GK GK2 GK5 GPD2 IMPA1 IMPA2 INPP5E INPP5K MIOX MTMR2 MTMR7 NUDT3 PTEN PTPMT1 SORD SYNJ1

Gene set: polyol catabolic process
The chemical reactions and pathways resulting in the breakdown of a polyol, any alcohol containing three or more hydroxyl groups attached to saturated carbon atoms. (Gene Ontology, GO_0046174)
Link: http://amigo.geneontology.org/amigo/term/GO:0046174
